# Abnormal dense granules

Organism: Homo sapiens
Source: Human Phenotype Ontology gene annotations

Defective structure, size or content of dense granules, platelet organelles that contain granules proaggregatory factors such as adenosine diphosphate (ADP), adenosine triphosphate (ATP), ionized calcium, histamine and serotonin.

Genes with this phenotype in their diseases (1):
- LYST (lysosomal trafficking regulator): Chediak-Higashi syndrome (OMIM:214500)

Further genes annotated to more specific terms (8):
HPS5, BLOC1S5, HPS6, RUNX1, HPS4, HPS3, IKZF5, AP3B1

Identifier: HP:0012484
Parent terms: is a Abnormal platelet granules
Child terms with annotated genes: Abnormal dense granule content (1); Abnormal number of dense granules (7); Enlarged platelet dense granules (1)
